# Acid sulfur-nitrogen hydrolases (S-NHYD)

Organism: Drosophila melanogaster
Source: FlyBase gene groups

Members (1):
- Sgsh (N-sulfoglucosamine sulfohydrolase)

Identifier: FBgg0001359
Parent terms: subgroup of Hydrolases (HYD)
